autosomal recessive neurodevelopmental disorder with or without hyperkinetic movements and seizures
Mus musculus, Alliance of Genome Resources disease annotations

An autosomal recessive intellectual developmental disorder characterized by severely delayed psychomotor development, severely impaired intellectual development, and involuntary movements, including stereotypic movements, spasticity, and dystonia that has material basis in homozygous mutation in the GRIN1 gene on chromosome 9q34.

Identifier: DOID:0070739
Synonyms: autosomal recessive neurodevelopmental disorder with or without hyperkinetic movements and seizures; NDHMSR; Neurodevelopmental Disorder with or without Hyperkinetic Movements and Seizures, Autosomal Recessive
Parent terms: is a autosomal recessive intellectual developmental disorder
Evidence codes: IEA electronic annotation

Associated genes (1):
- Grin1 (glutamate receptor, ionotropic, NMDA1 (zeta 1)): implicated via orthology, IEA based on GRIN1 (Hsa)
